Organism: Bos taurus
Source: Gene Ontology annotations
Aspect: biological process
Evidence codes: ISS sequence or structural similarity

Genes annotated directly (1):
- RABL3 (RAB, member of RAS oncogene family like 3): involved in, ISS

GO term: regulation of protein lipidation
Any process that modulates the frequency, rate or extent of protein lipidation.
Identifier: GO:1903059
Synonyms: regulation of lipid:protein modification; regulation of protein amino acid lipidation
Parent terms: is a regulation of macromolecule biosynthetic process; is a regulation of protein modification process; is a regulation of lipoprotein metabolic process
Regulates: regulates protein lipidation
